# tRNA 3'-terminal CCA addition

Organism: Rattus norvegicus
Source: Gene Ontology annotations
Aspect: biological process
Evidence codes: IBA biological aspect of ancestor; IEA electronic annotation; ISO sequence orthology

Post-transcriptional addition of the terminal 3' CCA sequence to a tRNA which does not encode this sequence within the primary transcript. CCA addition proceeds by the sequential addition of CTP, CTP, and then ATP to the 3' end of the tRNA, yielding a diphosphate with each nucleotide addition.

Genes annotated directly (4):
- Trmt10c (tRNA methyltransferase 10C, mitochondrial RNase P subunit): involved in, IEA; ISO
- Hsd17b10 (hydroxysteroid (17-beta) dehydrogenase 10): involved in, ISO
- Trnt1 (tRNA nucleotidyl transferase 1): involved in, IEA; ISO
- LOC100911093 (CCA tRNA nucleotidyltransferase 1, mitochondrial-like): involved in, IBA; IEA

Identifier: GO:0001680
Parent terms: is a tRNA 3'-end processing
